Gene list: B4GALT1-AS1
Species: Homo sapiens
Database: Enrichr library lncHUB lncRNA Co-Expression
Set type: genes whose expression correlates most with the named gene across public RNA-seq samples
Resource: https://amp.pharm.mssm.edu/lnchub/

Genes (100):
- SLC25A20 (solute carrier family 25 member 20)
- HADH (hydroxyacyl-CoA dehydrogenase)
- SUCLG2 (succinate-CoA ligase GDP-forming subunit beta)
- PCK2 (phosphoenolpyruvate carboxykinase 2, mitochondrial)
- TST (thiosulfate sulfurtransferase)
- CYP2C8 (cytochrome P450 family 2 subfamily C member 8)
- SLC67A1-AS (SLC67A1 antisense RNA)
- LPA (lipoprotein(a))
- SLC35D1 (solute carrier family 35 member D1)
- ADH1C (alcohol dehydrogenase 1C (class I), gamma polypeptide)
- OTC (ornithine transcarbamylase)
- MOGAT2 (monoacylglycerol O-acyltransferase 2)
- RNASE4 (ribonuclease A family member 4)
- ADH1B (alcohol dehydrogenase 1B (class I), beta polypeptide)
- CMTM8 (CKLF like MARVEL transmembrane domain containing 8)
- MAT1A (methionine adenosyltransferase 1A)
- ADH6 (alcohol dehydrogenase 6 (class V))
- NR1I2 (nuclear receptor subfamily 1 group I member 2)
- SLC27A5 (solute carrier family 27 member 5)
- AGPAT2 (1-acylglycerol-3-phosphate O-acyltransferase 2)
- B4GALT1 (beta-1,4-galactosyltransferase 1)
- MAIP1 (matrix AAA peptidase interacting protein 1)
- MYORG (myogenesis regulating glycosidase)
- APOA5 (apolipoprotein A5)
- CRB3 (crumbs cell polarity complex component 3)
- F11 (coagulation factor XI)
- FUT2 (fucosyltransferase 2 (H blood group))
- ETHE1 (ETHE1 persulfide dioxygenase)
- ACADS (acyl-CoA dehydrogenase short chain)
- SLC35C1 (solute carrier family 35 member C1)
- ABCG8 (ATP binding cassette subfamily G member 8)
- TTC38 (tetratricopeptide repeat domain 38)
- ZNF575 (zinc finger protein 575)
- ZBTB7A (zinc finger and BTB domain containing 7A)
- ASL (argininosuccinate lyase)
- ANG (angiogenin)
- HAO1 (hydroxyacid oxidase 1)
- GPT (glutamic--pyruvic transaminase)
- TTC36 (tetratricopeptide repeat domain 36)
- LRP5 (LDL receptor related protein 5)
- GYS2 (glycogen synthase 2)
- CYP2C19 (cytochrome P450 family 2 subfamily C member 19)
- AKR7A3 (aldo-keto reductase family 7 member A3)
- GLYCTK (glycerate kinase)
- PGCKA1 (PDCD10 and GCKIII kinases associated 1)
- FOXA3 (forkhead box A3)
- COMTD1 (catechol-O-methyltransferase domain containing 1)
- TOR4A (torsin family 4 member A)
- CTU1 (cytosolic thiouridylase subunit 1)
- DDT (D-dopachrome tautomerase)
- TICAM1 (TIR domain containing adaptor molecule 1)
- MIP (major intrinsic protein of lens fiber)
- PANK1 (pantothenate kinase 1)
- CYP2C18 (cytochrome P450 family 2 subfamily C member 18)
- OPLAH (5-oxoprolinase, ATP-hydrolysing)
- APOC4 (apolipoprotein C4)
- FOXA2 (forkhead box A2)
- UBE2F-SCLY (UBE2F-SCLY readthrough (NMD candidate))
- UGT2B10 (UDP glucuronosyltransferase family 2 member B10)
- FUOM (fucose mutarotase)
- PXMP2 (peroxisomal membrane protein 2)
- F8A2 (coagulation factor VIII associated 2)
- ADH1A (alcohol dehydrogenase 1A (class I), alpha polypeptide)
- CES2 (carboxylesterase 2)
- EFNA2 (ephrin A2)
- F12 (coagulation factor XII)
- CPB2 (carboxypeptidase B2)
- SLC25A10 (solute carrier family 25 member 10)
- SHB (SH2 domain containing adaptor protein B)
- GRHPR (glyoxylate and hydroxypyruvate reductase)
- PFKFB1 (6-phosphofructo-2-kinase/fructose-2,6-biphosphatase 1)
- YIF1A (Yip1 interacting factor homolog A, membrane trafficking protein)
- CEBPB (CCAAT enhancer binding protein beta)
- CPTP (ceramide-1-phosphate transfer protein)
- KLKB1 (kallikrein B1)
- ZDHHC12 (zDHHC palmitoyltransferase 12)
- CPT2 (carnitine palmitoyltransferase 2)
- MPST (mercaptopyruvate sulfurtransferase)
- HDHD3 (haloacid dehalogenase like hydrolase domain containing 3)
- ETFDH (electron transfer flavoprotein dehydrogenase)
- TMEM238 (transmembrane protein 238)
- SLC25A15 (solute carrier family 25 member 15)
- SDHB (succinate dehydrogenase complex iron sulfur subunit B)
- ADH4 (alcohol dehydrogenase 4 (class II), pi polypeptide)
- CYP8B1 (cytochrome P450 family 8 subfamily B member 1)
- TLCD4 (TLC domain containing 4)
- SIGMAR1 (sigma receptor chaperone 1)
- TMEM53 (transmembrane protein 53)
- SLC10A1 (solute carrier family 10 member 1)
- F9 (coagulation factor IX)
- TJP3 (tight junction protein 3)
- SLC67A1 (solute carrier family 67 member 1)
- RAB19 (RAB19, member RAS oncogene family)
- C8A (complement C8 alpha chain)
- ADAT3 (adenosine deaminase tRNA specific 3)
- NAT2 (N-acetyltransferase 2)
- CYP2B6 (cytochrome P450 family 2 subfamily B member 6)
- C1orf53 (chromosome 1 open reading frame 53)
- CYP4F2 (cytochrome P450 family 4 subfamily F member 2)
- BDH1 (3-hydroxybutyrate dehydrogenase 1)
